Organism: Danio rerio
Source: ZFIN single-gene phenotypes, by affected structure or process
Aspect: biological process

Genes whose perturbation gives this phenotype (2):
- rhag (Rh associated glycoprotein): (decreased rate) WT + MO1-rhag ZDB-PUB-090318-12
- slc14a2 (solute carrier family 14 member 2): (decreased rate) WT + MO1-slc14a2 ZDB-PUB-090318-12

Phenotype: urea transport
The directed movement of urea into, out of or within the cell. Urea is the water-soluble compound H2N-CO-NH2.
Identifier: GO:0015840
Parent terms: is a one-carbon compound transport; is a nitrogen compound transport
